microRNA set: regulation of peptidyl-tyrosine phosphorylation (GO:0050730)
Species: Rattus norvegicus
Database: miEAA, GO Annotations indirect mature

microRNAs (1):
rno-miR-195-5p
